Set: abnormal lamina terminalis morphology
Species: Mus musculus (genes given as human orthologs)
Database: Harmonizome dataset MPO Gene-Phenotype Associations
Description: any structural anomaly of the anterior-most (rostral) portion of the wall of the neural tube, formed by closure of the anterior neuropore; the median strip of the anterior wall of the prosencephalon, which persists in a relatively unchanged state as the cerebral hemispheres grow out forward beyond the original anterior end of the prosencephalon; in the developed brain, the lamina terminalis remains as the thin rostral wall of the third ventricle, stretching from the bases of the major cerebral commissures (the anterior commissure, the commissure of the fornix, and the rostrum of the corpus callosum) to the dorsal surface of the optic chiasm (Mammalian Phenotype Ontology, MP_0012540)
Link: http://www.informatics.jax.org/searches/Phat.cgi?id=MP:0012540
Set type: phenotype
Association: gene-phenotype associations from phenotyping studies of knockout mice
Measurement: association by various assays depending on phenotype

Genes (3):
CASP9 CDON ELP1
